# recurrent metabolic encephalomyopathic crises-rhabdomyolysis-cardiac arrhythmia-intellectual disability syndrome

Organism: Homo sapiens
Source: GenCC gene-disease validity submissions

Genes (1):
- TANGO2 (transport and golgi organization 2 homolog): strong (autosomal recessive, Labcorp Genetics (formerly Invitae)) PMID:26805781 PMID:26805782; strong (autosomal recessive, PanelApp Australia) PMID:26805782 PMID:30245509; definitive (autosomal recessive, G2P) PMID:26805781 PMID:26805782; supportive (autosomal recessive, Orphanet) PMID:26805781 PMID:26805782

Identifier: MONDO:0018820
